Compound: hydrochlorothiazide
Species: Homo sapiens
Database: DSigDB
Evidence: text mining of abstracts

Genes named with it (18):
- ACE (angiotensin I converting enzyme): PMID 21647824, 21272751, 24250503, 21446895, 21949632, 21107278
- PR@: PMID 21659626, 20673201, 24562476, 22490507, 24082785
- BBS9 (Bardet-Biedl syndrome 9): PMID 20648924, 21797010, 21598547, 23781445, 22816266, 24681823
- ALB (albumin): PMID 25013370, 24410484, 22054782, 22041345, 22399096, 22243363
- HBB (hemoglobin subunit beta): PMID 21649528, 23490288, 23541312, 23028213, 22447467, 22427308
- IGLL1 (immunoglobulin lambda like polypeptide 1): PMID 20010618, 21831438, 23354585, 22132952, 23759756, 21891938
- WNK4 (WNK lysine deficient protein kinase 4): PMID 21704025, 22651238, 23427142, 22549242, 21963515
- PLXNA3 (plexin A3): PMID 22547439, 21525575, 24415271, 21284829, 22221907, 23668478
- INS (insulin): PMID 22747613, 21697252, 22651238, 19917874, 20498618, 22876555
- NR3C2 (nuclear receptor subfamily 3 group C member 2): PMID 20368505, 21316640, 21896143, 22558431, 24617854
- DIANPH: PMID 24795252, 20960021, 23807859, 21415922, 23237398, 21949635
- BEST1 (bestrophin 1): PMID 22573119, 22745562, 22174580, 21830845, 22035215, 21862455
- AGT (angiotensinogen): PMID 23680668, 23515718, 22759396, 23781414, 21653629, 22663961
- CDT1 (chromatin licensing and DNA replication factor 1): PMID 24392686, 21351458, 21106941, 21106941, 21106941, 24116192
- SHBG (sex hormone binding globulin): PMID 22241950, 22573119, 23098346, 19851120, 21332412, 22828090
- PASK (PAS domain containing serine/threonine kinase): PMID 22713145, 20555294, 22651238, 22549242, 21963515
- PNPLA3 (patatin like domain 3, 1-acylglycerol-3-phosphate O-acyltransferase): PMID 23235355, 21142812, 24474950, 21107432, 21900942, 22447467
- HSD17B4 (hydroxysteroid 17-beta dehydrogenase 4): PMID 20533969, 22035131, 23098346, 21332412, 22828090, 23658561
